Synaptic term: postsynaptic density membrane
Species: Homo sapiens
Database: SynGO
GO term: GO:0098839

Annotated genes (5):
- IQSEC2 (IQ motif and Sec7 domain ArfGEF 2): PMID 18164504 (intacttissue, nonneuron, em, confocal, wb, generic, ip, overexpression, antibody)
- RGS9 (regulator of G protein signaling 9): PMID 18094251 (intacttissue, em, antibody)
- ACTN2 (actinin alpha 2): PMID 9454847 (intacttissue, em, wb, generic, antibody)
- ARC (activity regulated cytoskeleton associated protein): PMID 17088211 (intacttissue, cultneuron, em, confocal, overexpression, antibody)
- PACSIN1 (protein kinase C and casein kinase substrate in neurons 1): PMID 16617342 (intacttissue, em, antibody)
